Organism: Escherichia coli K-12
Source: iModulonDB, PRECISE 278
Method: independent component analysis of RNA-seq profiles; genes with weights of opposite sign move in opposite directions

Genes (9):
- ygbJ (putative L-threonate dehydrogenase): weight +0.339
- ygbL (putative 3-oxo-tetronate 4-phosphate decarboxylase YgbL): weight +0.324
- ygbK (putative 3-oxo-tetronate kinase YgbK): weight +0.302
- ygbM (putative 2-oxo-tetronate isomerase YgbM): weight +0.267
- ygbN (putative transporter YgbN): weight +0.210
- dmlA (D-malate/3-isopropylmalate dehydrogenase (decarboxylating)): weight +0.197
- glxR (tartronate semialdehyde reductase 2): weight +0.102
- kduI (5-dehydro-4-deoxy-D-glucuronate isomerase): weight -0.085
- araA (L-arabinose isomerase): weight -0.083

iModulon: YgbI
Function: Unknown Function
Category: Regulator Discovery
